Organism: Rattus norvegicus
Source: Rat Genome Database disease ontology annotations
Evidence codes: ISO sequence orthology; ISS sequence or structural similarity

Genes annotated directly (1):
- S1pr2 (sphingosine-1-phosphate receptor 2): ISO from CTD; ISO from OMIM; ISO from ClinVar PMID:24033266; 1 more

Disease: autosomal recessive nonsyndromic deafness 68
An autosomal recessive nonsyndromic deafness that has material basis in mutation in the S1PR2 gene on chromosome 19p13.
Identifier: DOID:0110519
Synonyms: autosomal recessive deafness 68; AUTOSOMAL RECESSIVE NONSYNDROMIC HEARING LOSS 68; DFNB68; S1PR2-RELATED CONDITION
Parent terms: is a autosomal recessive nonsyndromic deafness
